# NONHSAG026659

Organism: Homo sapiens
Source: miEAA, NPInter precursor

microRNAs (7):
- hsa-mir-107
- hsa-mir-191
- hsa-mir-222
- hsa-mir-29c
- hsa-mir-30c-1
- hsa-mir-411
- hsa-mir-6838
